microRNA set: protein localization to motile cilium (GO:0120229)
Species: Homo sapiens
Database: miEAA, GO Annotations indirect mature

microRNAs (8):
hsa-miR-3166 hsa-miR-4715-3p hsa-miR-642a-3p hsa-miR-3919 hsa-miR-376a-3p hsa-miR-375-3p hsa-miR-335-5p hsa-miR-642b-3p
